HEMATOXYLIN
Homo sapiens, DSigDB

Evidence: PubChem bioassay activity

Targets (54):
- MCL1 (MCL1 apoptosis regulator, BCL2 family member): IC50 3.43926 uM
- WRN (WRN RecQ like helicase): Potency 28.1838 uM; Potency 44.6684 uM
- CDK5 (cyclin dependent kinase 5): AC50_uM 17.507 uM
- GFER (growth factor, augmenter of liver regeneration)
- RGS16 (regulator of G protein signaling 16)
- ALDH1A1 (aldehyde dehydrogenase 1 family member A1): Potency 11.2202 uM
- SENP8 (SUMO peptidase family member, NEDD8 specific)
- NSD2 (nuclear receptor binding SET domain protein 2): AC50_uM 1.53 uM
- RGS7 (regulator of G protein signaling 7)
- CTDSP1 (CTD small phosphatase 1)
- PPARG (peroxisome proliferator activated receptor gamma)
- APOBEC3G (apolipoprotein B mRNA editing enzyme catalytic subunit 3G): Average IC50 0.46 uM; Average IC50 0.57 uM
- POLH (DNA polymerase eta): Potency 7.0795 uM; Potency 26.8545 uM; Potency 14.1254 uM
- RGS8 (regulator of G protein signaling 8)
- CYP19A1 (cytochrome P450 family 19 subfamily A member 1): Potency 24.6338 uM
- GSTO1 (glutathione S-transferase omega 1)
- AR (androgen receptor): Potency 55.1482 uM
- ABL1 (ABL proto-oncogene 1, non-receptor tyrosine kinase)
- GNAO1 (G protein subunit alpha o1)
- NCOA1 (nuclear receptor coactivator 1)
- TDP1 (tyrosyl-DNA phosphodiesterase 1): Potency 4.6109 uM; Potency 5.1735 uM; Potency 11.8856 uM; Potency 13.3359 uM
- MAPK1 (mitogen-activated protein kinase 1): Potency 11.2202 uM
- TRA (T cell receptor alpha locus)
- VCP (valosin containing protein)
- MPI (mannose phosphate isomerase): IC50 26.374 uM
- DLD (dihydrolipoamide dehydrogenase)
- HPGD (15-hydroxyprostaglandin dehydrogenase): Potency 1.122 uM; Potency 10.0 uM; Potency 12.5893 uM
- POLB (DNA polymerase beta): Potency 12.5893 uM
- ALPI (alkaline phosphatase, intestinal): EC50_Mean 50.0 uM
- POLI (DNA polymerase iota): Potency 7.9433 uM; Potency 23.7781 uM; Potency 37.6858 uM
- RGS12 (regulator of G protein signaling 12)
- BCL2L1 (BCL2 like 1)
- POLK (DNA polymerase kappa): Potency 0.1778 uM; Potency 14.1254 uM; Potency 22.3872 uM; Potency 0.3981 uM
- PSIP1 (PC4 and SRSF1 interacting protein 1)
- CDK5R1 (cyclin dependent kinase 5 regulatory subunit 1): AC50_uM 17.507 uM
- PLK1 (polo like kinase 1): Potency 29.9349 uM; Potency 7.5193 uM
- MAPT (microtubule associated protein tau): Potency 3.9811 uM; Potency 25.1189 uM; Potency 17.7828 uM
- RUNX1 (RUNX family transcription factor 1)
- CBFB (core-binding factor subunit beta)
- VDR (vitamin D receptor): Potency 22.3872 uM; Potency 19.9526 uM
- NFE2L2 (NFE2 like bZIP transcription factor 2): Potency 66.8242 uM
- RIN1 (Ras and Rab interactor 1)
- CASP6 (caspase 6): AC50_uM 3.95 uM
- BAZ2B (bromodomain adjacent to zinc finger domain 2B): Potency 44.6684 uM; Potency 35.4813 uM
- ALPL (alkaline phosphatase, biomineralization associated): EC50_Mean 85.7 uM
- PRNP (prion protein (Kanno blood group))
- ALOX15 (arachidonate 15-lipoxygenase): Potency 5.0119 uM
- L3MBTL1 (L3MBTL histone methyl-lysine binding protein 1): Potency 35.4813 uM
- GAPDH (glyceraldehyde-3-phosphate dehydrogenase)
- ALPG (alkaline phosphatase, germ cell): EC50_Mean 60.4 uM
- PRMT1 (protein arginine methyltransferase 1)
- GNAI1 (G protein subunit alpha i1)
- MLLT3 (MLLT3 super elongation complex subunit)
- FEN1 (flap structure-specific endonuclease 1): Potency 35.4813 uM
